# cep152

Organism: Homo sapiens
Source: Harmonizome dataset GeneRIF Biological Term Annotations
Set type: biological term
Association: gene-biological term associations from literature-supported statements describing functions of genes
Measurement: association by literature curation

centrosomal protein 152kDa. This gene encodes a protein that is thought to be involved with centrosome function. Mutations in this gene have been associated with primary microcephaly (MCPH4). Alternative splicing results in multiple transcript variants. [provided by RefSeq, Aug 2010] (NCBI Entrez Gene Database, 22995)

Genes (7):
- CDK1 (cyclin dependent kinase 1)
- CEP152 (centrosomal protein 152)
- CEP192 (centrosomal protein 192)
- CEP57 (centrosomal protein 57)
- CEP63 (centrosomal protein 63)
- CPAP (centrosome assembly and centriole elongation protein)
- PLK4 (polo like kinase 4)
